Organism: Homo sapiens
Source: Harmonizome dataset GO Biological Process Annotations
Set type: biological process
Association: gene-biological process associations from curated gene annotations
Measurement: association by literature curation

Genes (27):
- AIFM1 (apoptosis inducing factor mitochondria associated 1)
- ATF4 (activating transcription factor 4)
- ATP2A1 (ATPase sarcoplasmic/endoplasmic reticulum Ca2+ transporting 1)
- BAG6 (BAG cochaperone 6)
- BAK1 (BCL2 antagonist/killer 1)
- BAX (BCL2 associated X, apoptosis regulator)
- BCL2 (BCL2 apoptosis regulator)
- BRSK2 (BR serine/threonine kinase 2)
- CASP12 (caspase 12 (gene/pseudogene))
- CASP4 (caspase 4)
- CHAC1 (ChaC glutathione specific gamma-glutamylcyclotransferase 1)
- DAB2IP (DAB2 interacting protein)
- DDIT3 (DNA damage inducible transcript 3)
- DNAJC10 (DnaJ heat shock protein family (Hsp40) member C10)
- EIF2AK3 (eukaryotic translation initiation factor 2 alpha kinase 3)
- ERN1 (endoplasmic reticulum to nucleus signaling 1)
- ERN2 (endoplasmic reticulum to nucleus signaling 2)
- ERO1A (endoplasmic reticulum oxidoreductase 1 alpha)
- ITPR1 (inositol 1,4,5-trisphosphate receptor type 1)
- MAP3K5 (mitogen-activated protein kinase kinase kinase 5)
- PML (PML nuclear body scaffold)
- SELENOK (selenoprotein K)
- TMBIM6 (transmembrane BAX inhibitor motif containing 6)
- TNFRSF10B (TNF receptor superfamily member 10b)
- TRAF2 (TNF receptor associated factor 2)
- TRIB3 (tribbles pseudokinase 3)
- UBE2K (ubiquitin conjugating enzyme E2 K)

Set: intrinsic apoptotic signaling pathway in response to endoplasmic reticulum stress
A series of molecular signals in which an intracellular signal is conveyed to trigger the apoptotic death of a cell. The pathway is induced in response to a stimulus indicating endoplasmic reticulum (ER) stress, and ends when the execution phase of apoptosis is triggered. ER stress usually results from the accumulation of unfolded or misfolded proteins in the ER lumen. (Gene Ontology, GO_0070059)
Link: http://amigo.geneontology.org/amigo/term/GO:0070059
